# spindle pole (GO:0000922)

Organism: Caenorhabditis elegans
Source: WormEnrichr library Coexpression Predicted GO Cellular Component 2018
Set type: genes predicted for the term from their co-expression with genes already linked to it

Genes (74):
ani-1 apc-1 cdc-25.1 ced-3 cpb-3 cye-1 cyk-4 deps-1 dgtr-1 dna-2 egg-4 egg-5 fcd-2 gla-3 gld-3 glh-3 glp-1 gon-4 hcp-1 hcp-4 him-1 him-17 hira-1 hrde-1 hsr-9
htp-3 icp-1 ifet-1 ima-2 isw-1 klp-18 klp-19 lex-1 mcm-2 mel-28 mes-4 morc-1 mre-11 mrp-4 mut-7 nasp-2 nmy-2 npp-10 npp-15 ntl-2.2 orc-1 plk-1 pold-1 pole-1 prg-1
rad-54.L rcor-1 rga-3 rnp-8 rpn-2 rtel-1 sas-1 scc-1 sep-1 set-9 sin-3 smc-4 smc-6 snpc-1.2 spd-5 sumv-1 tim-1 ubr-5 wago-1 wdr-5.3 wee-1.3 ythc-2 zim-3 zyg-9
